Gene list: MP:0002813 microcytosis
Species: Mus musculus
Database: Enrichr library MGI Mammalian Phenotype 2017
Set type: genes associated with a phenotype

Genes (20):
- Rhbdf1 (rhomboid 5 homolog 1)
- Spta1 (spectrin alpha, erythrocytic 1)
- Ireb2 (iron responsive element binding protein 2)
- Jak2 (Janus kinase 2)
- Prkab1 (protein kinase, AMP-activated, beta 1 non-catalytic subunit)
- Sptb (spectrin beta, erythrocytic)
- Tmprss6 (transmembrane serine protease 6)
- Ank1 (ankyrin 1, erythroid)
- Epor (erythropoietin receptor)
- Exoc6 (exocyst complex component 6)
- Hbb (hemoglobin beta chain complex)
- Prkag1 (protein kinase, AMP-activated, gamma 1 non-catalytic subunit)
- Hba (hemoglobin alpha chain complex)
- Nfe2 (nuclear factor, erythroid derived 2)
- Slc4a1 (solute carrier family 4 (anion exchanger), member 1)
- Add2 (adducin 2)
- Dmtn (dematin actin binding protein)
- Slc11a2 (solute carrier family 11 (proton-coupled divalent metal ion transporters), member 2)
- Prdx1 (peroxiredoxin 1)
- Ppp1r15a (protein phosphatase 1, regulatory subunit 15A)
